# regulation of establishment of endothelial barrier

Organism: Homo sapiens
Source: Harmonizome dataset GO Biological Process Annotations 2025
Set type: biological process
Association: gene-biological process associations from curated gene annotations
Measurement: association by literature curation

Any process that modulates the frequency, rate or extent of establishment of endothelial barrier. (Gene Ontology, GO_1903140)

Genes (17):
- ADD1 (adducin 1)
- CDH5 (cadherin 5)
- CLDN5 (claudin 5)
- F11R (F11 receptor)
- IKBKB (inhibitor of nuclear factor kappa B kinase subunit beta)
- IL1B (interleukin 1 beta)
- PPP1R12A (protein phosphatase 1 regulatory subunit 12A)
- PROC (protein C, inactivator of coagulation factors Va and VIIIa)
- ROCK1 (Rho associated coiled-coil containing protein kinase 1)
- ROCK2 (Rho associated coiled-coil containing protein kinase 2)
- S1PR2 (sphingosine-1-phosphate receptor 2)
- S1PR3 (sphingosine-1-phosphate receptor 3)
- TNF (tumor necrosis factor)
- TNFRSF1A (TNF receptor superfamily member 1A)
- VCL (vinculin)
- VEGFA (vascular endothelial growth factor A)
- ZDHHC21 (zDHHC palmitoyltransferase 21)

Link: http://amigo.geneontology.org/amigo/term/GO:1903140
